Organism: Mus musculus
Source: miEAA, miRTarBase mature

microRNAs (1):
- mmu-miR-124-3p

microRNA set: Bccip
